# LETROZOLE

Organism: Homo sapiens
Source: Enrichr library DGIdb Drug Targets 2024
Set type: protein targets of a drug or compound
Resource: https://dgidb.org/

Genes (11):
- CTNNB1 (catenin beta 1)
- CYP19A1 (cytochrome P450 family 19 subfamily A member 1)
- CYP1B1 (cytochrome P450 family 1 subfamily B member 1)
- CYP3A4 (cytochrome P450 family 3 subfamily A member 4)
- ERBB2 (erb-b2 receptor tyrosine kinase 2)
- ESR1 (estrogen receptor 1)
- KIT (KIT proto-oncogene, receptor tyrosine kinase)
- MMP2 (matrix metallopeptidase 2)
- PGR (progesterone receptor)
- PTEN (phosphatase and tensin homolog)
- RB1 (RB transcriptional corepressor 1)
